Organism: Homo sapiens
Source: Harmonizome dataset HPO Gene-Disease Associations
Set type: phenotype
Association: gene-phenotype associations by mapping disease genes to disease phenotypes
Measurement: association by data aggregation

Genes (16):
ABCD1, KIF1A, REEP2, ATL1, ATXN3, HSPD1, ATXN2, WASHC5, KIF5A, NIPA1, SPG11, ZFYVE26, SPG7, SPAST, RTN2, ATXN1

Gene list: urinary bladder sphincter dysfunction
Abnormal function of a sphincter of the urinary bladder. (Human Phenotype Ontology, HP_0002839)
Link: http://compbio.charite.de/hpoweb/showterm?id=HP:0002839
